Organism: Homo sapiens
Source: Harmonizome dataset HMDB Metabolites of Enzymes
Set type: metabolite
Association: protein-metabolite associations by manual literature curation
Measurement: association by literature curation

Genes (34):
CES1, APOE, PNLIPRP2, CEL, PNLIP, PNPLA3, LIPA, PLB1, DGAT2, MOGAT3, CPT1B, CPT2, APOA1, PNLIPRP1, LPL, PNPLA4, APOC3, MOGAT2, APOA4, MOGAT1, CETP, P4HB, MTTP, LIPG, CPT1A,
MGLL, APOB, LIPF, SLC27A1, CD36, APOA5, LIPC, LIPE, DGAT1

Gene list: TG(14:1(9Z)/20:5(5Z,8Z,11Z,14Z,17Z)/20:3(5Z,8Z,11Z))
Link: http://www.hmdb.ca/metabolites/HMDB48327
